Organism: Saccharomyces cerevisiae S288C
Source: Gene Ontology annotations
Aspect: molecular function
Evidence codes: IMP mutant phenotype

Genes annotated directly (1):
- GAP1 (amino acid permease GAP1): enables, IMP PMID:29570051

GO term: beta-alanine transmembrane transporter activity
Enables the transfer of beta-alanine from one side of a membrane to the other. Beta-alanine is 3-aminopropanoic acid.
Identifier: GO:0001761
Parent terms: is a neutral L-amino acid transmembrane transporter activity; is a carboxylic acid transmembrane transporter activity
